MP:0011427 mesangial cell hyperplasia
Mus musculus, Enrichr library MGI Mammalian Phenotype 2017

Set type: genes associated with a phenotype

Genes (22):
Cd2ap Cfh Clu Col4a3 Col4a5 Fas Gadd45a Gdnf Hprt1 Kirrel1 Lcat Mark2 Mta2 Nfe2l2 Nos3 Nphs1 Pkhd1 Pkn1 Syk Tnfrsf13b Was Wt1
